Relations of Homo sapiens SPDEF in curated interaction databases, through Pathway Commons

SPDEF interacts with ANLN (BioGRID) [PMID 31586073]; AR (DIP/BioGRID/HPRD) [PMID 10625666]; BRK1 (IntAct) [PMID 32814053]; CDK11A (BioGRID) [PMID 26885618]; CDK11B (BioGRID) [PMID 33328586]; CEP57 (IntAct/BioGRID) [PMID 32296183]; COX5A (IntAct/BioGRID) [PMID 32296183]; DOT1L (BioGRID) [PMID 35850772]; ECT2 (BioGRID) [PMID 31586073]; ENKD1 (IntAct/BioGRID) [PMID 32296183]; ESR2 (BioGRID) [PMID 29509190]; FAM161B (IntAct/BioGRID) [PMID 32296183]; FASTKD1 (IntAct/BioGRID) [PMID 26186194, 28514442, 33961781]; IMMP2L (IntAct/BioGRID) [PMID 30021884]; KIF14 (BioGRID) [PMID 31586073]; KLHL9 (BioGRID) [PMID 33961781]; MACIR (IntAct/BioGRID) [PMID 26186194, 28514442, 33961781]; MECOM (IntAct/BioGRID) [PMID 26186194, 28514442, 33961781]; MEN1 (BioGRID) [PMID 35850772]; MYO5C (IntAct/BioGRID) [PMID 26186194, 28514442, 33961781]; NKX3-1 (BioGRID/HPRD) [PMID 11809674, 18816836]; PCGF2 (IntAct/BioGRID) [PMID 20211142]; PRC1 (BioGRID) [PMID 31586073]; PRDM16 (IntAct/BioGRID) [PMID 26186194, 28514442, 33961781]; PRMT8 (IntAct/BioGRID) [PMID 28514442, 33961781].
SPDEF interacts with PSMA1 (IntAct/BioGRID) [PMID 32296183]; SLC30A9 (BioGRID) [PMID 26186194, 33961781]; SLC4A2 (IntAct/BioGRID) [PMID 26186194, 28514442, 33961781]; SNX20 (IntAct/BioGRID) [PMID 32296183]; SRPK2 (BioGRID) [PMID 26167880]; STK11 (BioGRID) [PMID 16912160]; STX16 (IntAct/BioGRID) [PMID 30021884]; TTC23 (IntAct/BioGRID) [PMID 32296183]; UNC119 (IntAct/BioGRID) [PMID 26186194, 28514442, 33961781]; UNC119B (BioGRID) [PMID 33961781].